Organism: Pseudomonas aeruginosa PAO1
Source: Gene Ontology annotations
Aspect: molecular function
Evidence codes: IBA biological aspect of ancestor; IEA electronic annotation

Genes annotated directly (1):
- PA2555 (AMP-binding protein): enables, IEA

Genes annotated directly: enables, IBA (8):
ambE, fadD1, fadD2, PA1617, PA3860, PA3924, PA4198, pchD

Further genes annotated to more specific terms (10):
acsA1, acsB, alg44, atuH, PA1997, PA2557, PA3568, pqsA, sucC, sucD

GO term: CoA-ligase activity
Catalysis of the reaction: substrate + ATP + CoASH = AMP + diphosphate + substrate-CoA.
Identifier: GO:0016405
Parent terms: is a acid-thiol ligase activity
Child terms with annotated genes: acetyl-CoA synthetase activity (3); succinate-CoA ligase activity (2); anthranilate-CoA ligase activity (1); acetoacetate-CoA ligase activity (1); fatty acid-CoA ligase activity (6)
